Gene-disease associations from all sources, text mining included, DisGeNET
Organism: Homo sapiens
Each line gives the genes, then the name.

CHST3, B3GAT3 -> Bilateral elbow dislocations
FIG4, ERLIN2, VAC14 -> Bilateral external ear deformity
PLEC -> Bilateral facial muscle weakness
HNRNPK, MECP2 -> Bilateral fetal pyelectasis
NEB -> Bilateral foot drop
CA12, CYP1B1, SLC4A4 -> Bilateral glaucoma
FBN1 -> Bilateral hallux valgus
AR, B3GAT3 -> Bilateral inguinal hernia
ECM1 -> Bilateral intracranial calcifications
TCTN3, WNT4, STRA6 -> Bilateral lung agenesis
RHO -> Bilateral nanophthalmos
MOG, AQP4 -> Bilateral optic neuritis
COL4A2, GRIN1, MECP2 -> Bilateral polymicrogyria
GLI3 -> Bilateral postaxial polydactyly
RBM8A -> Bilateral radial aplasia
AGT, CRP, GH1 -> Bilateral renal artery stenosis
SON, CHD1L -> Bilateral renal dysplasia
GJB2 -> Bilateral sensory hearing loss
MTFMT -> Bilateral striatal necrosis
REM1 -> Bilateral superior oblique palsy
FGF10, FGFR3, FGFR2 -> Bilateral triphalangeal thumbs
JAG1, IGFALS, SOD1, TRIM2 -> Bilateral vocal cord paralysis
PSEN1 -> Bilateral wrist flexion contracture
SLC10A2 -> Bile Acid Malabsorption, Primary
CYP7B1 -> Bile Acid Synthesis Defect
CYP7B1, CYP7A1 -> Bile Acid Synthesis Defect, Congenital, 3
PNPLA3 -> Bile Duct Stenosis
PTGS2, CDX2, MUC1, MUC4, TP53 -> Bile Reflux
SLC27A5 -> Bile acid CoA ligase deficiency and defective amidation
FGF19, AQP3, CFTR, XPR1 -> Bile acid diarrhea
HSD3B7 -> Bile acid synthesis defect, congenital, 1
AKR1D1 -> Bile acid synthesis defect, congenital, 2
AMACR, C1QTNF3-AMACR -> Bile acid synthesis defect, congenital, 4
SMAD4, S100A4, SLC7A5, LAT -> Bile duct adenocarcinoma
CCND1, CDKN1B, CIB1 -> Bile duct cancer resectable
ALB, MUC2 -> Bile duct cystadenocarcinoma
POLE, FASTK -> Biliary Sludge
KRT19 -> Biliary Tract Diseases
SERPINC1 -> Biliary acute pancreatitis
CEACAM5 -> Biliary adenoma
